MHC class I alpha chain
Homo sapiens, Harmonizome dataset InterPro Predicted Protein Domain Annotations

Link: https://www.ebi.ac.uk/interpro/entry/IPR027648
Set type: protein domain
Association: protein-protein domain associations by sequence similarity to domain signatures
Measurement: association by computational motif search

Genes (9):
AZGP1, HFE, HLA-A, HLA-B, HLA-C, HLA-E, HLA-F, HLA-G, MR1
